# PD229574

Organism: Homo sapiens
Source: Probes & Drugs

Targets (5):
- KMT2A (lysine methyltransferase 2A): biochemical pActivity 5.0
- HPGD (15-hydroxyprostaglandin dehydrogenase): biochemical pActivity 4.5
- ALDH1A1 (aldehyde dehydrogenase 1 family member A1): biochemical pActivity 4.4
- MEN1 (menin 1): biochemical pActivity 5.0
- RORC (RAR related orphan receptor C): biochemical pActivity 5.25
